Organism: Homo sapiens
Source: GenCC gene-disease validity submissions

Genes (1):
- SLC6A4 (solute carrier family 6 member 4): limited (autosomal dominant, PanelApp Australia) PMID:31629822

Disease: obsessive-compulsive disorder
Identifier: MONDO:0008114
